# ATMIN (ATM interactor)

Organism: Homo sapiens
Source: ChEA3 tissue library, muscle
Content: genes co-expressed with the factor in samples of this tissue

Co-expressed genes (300):
ZNF112, BBS10, CMTR2, AGGF1, RNF139, POLR2M, MSANTD4, TBK1, ZBTB6, ASB7, BNIP2, EFR3A, ZFR, RNF6, ETAA1, SKIC3, MFAP3, ZNF287, ZBTB41, STT3B, TOPORS, IMPACT, TMEM184C, MTMR6, ARHGAP12,
SERINC1, MTDH, ZFP1, GTF2A1, ZNF45, DNAJC13, PIGN, SLC30A6, SPAST, NBN, FHIP2A, ZMYND11, ZNF416, RP11-598P20.3, TBCEL, VMA21, ZFP91, ZNF879, LMBRD2, STAM2, SHOC2, CHIC1, GTF2E1, IBTK, UHMK1,
CSNK1G3, PTP4A2, RPS6KC1, GTF2H1, FAM20B, BRAP, HEATR5A, AP4E1, SLC25A46, CARNMT1, ZNF148, RAB3GAP1, ZNF518B, PIK3CA, ARL8B, AL109923.1, SLC35F5, RAP2A, RBM45, EPC2, NEK7, MAPK6, TRUB1, ZNF180, ACSL3,
ZNF184, APPBP2, TRAPPC11, RYK, TBL1XR1, RP11-463D19.2, COG3, EEA1, MAP3K7, NKAPD1, OSBPL8, SOCS5, ZMPSTE24, ATG5, KRCC1, TRIM37, DHX32, YME1L1, SPART, RAB6A, RASSF8, ZXDB, FBXO28, RP11-210N13.1, ANKRD13C,
EXOC1, TMX2P1, ABCD3, ZNF501, ZKSCAN4, PAFAH1B2, RBM27, POLR2B, ZBTB14, TMEM117, WASHC4, UBE4A, CFAP97, DHX29, SMARCAD1, ASNSD1, SLC39A9, CHUK, RB1CC1, TRAK2, WAPL, STAG1, ZNF572, DCAF17, PALB2,
USP53, RRAS2, RP11-717K11.2, GOLM2, RP11-192M23.1, SLC30A9, PSD3, ZNF304, ZNF134, TMX3, CREBL2, TIGD2, SLC71A1, PNPLA8, BLTP3B, ACTR8, TMTC3, RAD23B, ZNF155, PPP4R2, ANKIB1, EDEM3, SLC38A2, RP11-244H3.4, RP4-733B9.1,
MSH3, URI1, CMTM1, HBP1, ZBTB24, ADO, SLFN5, LRRC8D, SEL1L, RAD17, SNX25, NSMAF, NCOA4, CREG1, DDR2, ATL3, DSTNP1, PTPN11, CEP120, DIMT1, RP11-835E18.4, FYRD1, AZI2, SCARB2, SLC39A6,
LPGAT1, PDS5A, ZSCAN26, ZMYM4, HPS5, BMI1, RMP64, SAR1A, CTD-2124B8.2, WASHC5, CYP2U1, ARHGAP21, ZZZ3, IARS1, ADD3, FAM204CP, SNX6, ZNF614, BICC1, SOCS4, RP1-39G22.4, CMPK1, CYP51A1, RP11-111K18.1, RBBP9,
CTSO, HNRNPA1P29, BMP2K, RRM2B, SLC9A6, VPS41, ZBTB1, LIN54, HMGN4, RP11-525G12.1, GNPDA2, SPIN3, PHACTR2, TRAPPC8, SLC30A1, PRPF40A, FIP1L1, TBC1D12, MAN1A2, PRKAA1, VCF1, DYNC2H1, PRRX1, ASCC3, PIGCP1,
WDFY1, TENT4B, GOPC, FKTN, BAG5, RP11-136F16.2, DSE, EXOC5, HCFC2, PDZD8, KLHL20, RC3H2, ZNF354C, HIF1A, ZNF510, RFK, ZNF699, LLPHP2, SCYL2, IL6ST, FAM8A1, TIGD7, TTC3P1, KRR1, ZNF845,
SEC23A, MORF4L1P7, ARFIP1, TRAPPC6B, ATP6V1A, AP1AR, CDKL4, GNPTAB, EBAG9P1, SLK, UBE2Q2, CHM, REST, ZNF260, ADAM10, CCDC50, QNG1, AFTPH, SMAD5, TBC1D19, PALM2AKAP2, REEP3, PYROXD1, BCAT1, DEFB122,
TMED7, SHLD2, DDAH1, AHR, TAF2, DCUN1D4, PRMT9, FBXL3, SP3, KCNK2, CEP170, NARS1, STYX, KCND2, ITCH, SYT11, RAB11FIP2, TRAM1, OPA1, SNX18, KLHL11, ANKRD36BP1, GSKIP, GNS, DDX20
